# pantothenate kinase activity

Organism: Aspergillus nidulans FGSC A4
Source: Gene Ontology annotations
Aspect: molecular function
Evidence codes: IBA biological aspect of ancestor; IEA electronic annotation; IMP mutant phenotype

Catalysis of the reaction: ATP + pantothenate = ADP + D-4'-phosphopantothenate.

Genes annotated directly (1):
- ANIA_09446 (pantothenate kinase): enables, IMP PMID:9890959; IBA; IEA

Identifier: GO:0004594
Parent terms: is a kinase activity; is a phosphotransferase activity, alcohol group as acceptor
